# C-8 sterol isomerase activity

Organism: Bos taurus
Source: Gene Ontology annotations
Aspect: molecular function
Evidence codes: IEA electronic annotation

Catalysis of the reaction: fecosterol = episterol.

Genes annotated directly (1):
- EBP (EBP cholestenol delta-isomerase): enables, IEA

Identifier: GO:0000247
Synonyms: delta-8-delta-7 sterol isomerase activity
Parent terms: is a intramolecular oxidoreductase activity, transposing C=C bonds
